Gene list: Endosomal Sorting Complex Required For Transport (ESCRT) R-HSA-917729
Species: Homo sapiens
Database: Enrichr library Reactome 2022
Set type: genes taking part in a curated pathway
Resource: https://reactome.org/download-data

Genes (30):
- CHMP2A (charged multivesicular body protein 2A)
- CHMP2B (charged multivesicular body protein 2B)
- CHMP4B (charged multivesicular body protein 4B)
- CHMP4C (charged multivesicular body protein 4C)
- CHMP5 (charged multivesicular body protein 5)
- CHMP6 (charged multivesicular body protein 6)
- CHMP7 (charged multivesicular body protein 7)
- HGS (hepatocyte growth factor-regulated tyrosine kinase substrate)
- MVB12A (multivesicular body subunit 12A)
- MVB12B (multivesicular body subunit 12B)
- RNF103-CHMP3 (RNF103-CHMP3 readthrough)
- RPS27A (ribosomal protein S27a)
- SNF8 (SNF8 subunit of ESCRT-II)
- STAM (signal transducing adaptor molecule)
- STAM2 (signal transducing adaptor molecule 2)
- TSG101 (tumor susceptibility 101)
- UBA52 (ubiquitin A-52 residue ribosomal protein fusion product 1)
- UBAP1 (ubiquitin associated protein 1)
- UBB (ubiquitin B)
- UBC (ubiquitin C)
- VPS25 (vacuolar protein sorting 25 homolog)
- VPS28 (VPS28 subunit of ESCRT-I)
- VPS36 (vacuolar protein sorting 36 homolog)
- VPS37A (VPS37A subunit of ESCRT-I)
- VPS37B (VPS37B subunit of ESCRT-I)
- VPS37C (VPS37C subunit of ESCRT-I)
- VPS37D (VPS37D subunit of ESCRT-I)
- VPS4A (vacuolar protein sorting 4 homolog A)
- VPS4B (vacuolar protein sorting 4 homolog B)
- VTA1 (vesicle trafficking 1)
